Set: Gap junction degradation
Species: Homo sapiens
Database: Harmonizome dataset Reactome Pathways 2024
Link: https://reactome.org/PathwayBrowser/#/R-HSA-190873
Set type: pathway
Association: protein-pathway associations from curated pathways
Measurement: association by literature curation

Genes (12):
- ACTB (actin beta)
- ACTG1 (actin gamma 1)
- AP2M1 (adaptor related protein complex 2 subunit mu 1)
- CLTA (clathrin light chain A)
- CLTB (clathrin light chain B)
- CLTC (clathrin heavy chain)
- CLTCL1 (clathrin heavy chain like 1)
- DAB2 (DAB adaptor protein 2)
- DNM1 (dynamin 1)
- DNM2 (dynamin 2)
- GJA1 (gap junction protein alpha 1)
- MYO6 (myosin VI)
